Organism: Homo sapiens
Source: Harmonizome dataset Reactome Pathways 2014
Set type: pathway

Genes (27):
ANTXR1 ANTXR2 CALM1 CD9 EEF2 FURIN HBEGF HSP90AA1 HSP90AB1 MAP2K1 MAP2K2 MAP2K3 MAP2K4 MAP2K6 MAP2K7 PDCD6IP SNAP25 STX1A STX1B SV2A SV2B SV2C SYT1 SYT2 TXNRD1
VAMP1 VAMP2

Gene list: Uptake and actions of bacterial toxins
Link: http://www.reactome.org/PathwayBrowser/#/R-HSA-5339562
